Organism: Candida albicans SC5314
Source: Gene Ontology annotations
Aspect: biological process
Evidence codes: IMP mutant phenotype

Genes annotated directly (1):
- ZCF13 (Zcf13p): acts upstream of or within, IMP PMID:38982056

Further genes annotated to more specific terms (2):
- ARD (Ardp)
- RBK1 (putative ribokinase)

GO term: pentose catabolic process
The chemical reactions and pathways resulting in the breakdown of a pentose, any monosaccharide with a chain of five carbon atoms in the molecule.
Identifier: GO:0019323
Synonyms: pentose breakdown; pentose catabolism; pentose degradation
Parent terms: is a pentose metabolic process; is a monosaccharide catabolic process
Child terms with annotated genes: D-ribose catabolic process (1); arabinose catabolic process (1)
